TG(16:0/20:5(5Z,8Z,11Z,14Z,17Z)/22:5(4Z,7Z,10Z,13Z,16Z))
Homo sapiens, Harmonizome dataset HMDB Metabolites of Enzymes

Link: http://www.hmdb.ca/metabolites/HMDB44577
Set type: metabolite
Association: protein-metabolite associations by manual literature curation
Measurement: association by literature curation

Genes (34):
P4HB, CPT2, APOE, CPT1B, APOB, CD36, PNPLA4, MTTP, MOGAT1, MOGAT3, PLB1, CPT1A, APOA4, PNLIP, PNLIPRP1, LPL, CETP, APOA1, MGLL, CES1, SLC27A1, APOC3, LIPG, APOA5, LIPC,
CEL, MOGAT2, DGAT1, LIPF, LIPA, PNPLA3, PNLIPRP2, LIPE, DGAT2
